Organism: Homo sapiens
Source: Harmonizome dataset GO Biological Process Annotations 2015
Set type: biological process

Genes (50):
ABTB3, AFP, BMP10, BMP15, BMP2, BMP3, BMP4, BMP5, BMP6, BMP7, BMP8A, BMP8B, CITED1, FOS, GATA4, GDF1, GDF10, GDF11, GDF15, GDF2, GDF3, GDF5, GDF6, GDF7, GDF9,
HIPK2, HNF4A, INHA, INHBA, INHBB, INHBC, INHBE, JADE2, JUN, LEFTY1, LEFTY2, LNPEP, MAGI2, MSTN, NODAL, SKI, SMAD2, SMAD3, SMAD4, SUB1, TBXT, TGFB1, TGFB2, TGFB3, VIM

Gene set: smad protein signal transduction
The cascade of processes by which a signal interacts with a receptor, causing a change in the activity of a SMAD protein, and ultimately effecting a change in the functioning of the cell. (Gene Ontology, GO_0060395)
Link: http://amigo.geneontology.org/amigo/term/GO:0060395
